Cell type: Microglial cell, Brain (part 2 of 2)
Species: Mus musculus
Database: CellMarker 2.0
Cell Ontology: CL:0000129
Papers: Differentiation of transplanted bone marrow cells in the adult mouse brain. Transplantation 2001 (PMID 11455251) | Toll-like receptor 4-dependent upregulation of cytokines in a transgenic mouse model of Alzheimer's disease. Journal of neuroinflammation 2008 (PMID 18510752) | Unique transcriptome signature of mouse microglia. Glia 2013 (PMID 23832717) | Phenotyping dividing cells in mouse models of neurodegenerative basal ganglia diseases. BMC neuroscience 2013 (PMID 24090101) | Peripheral Administration of Tumor Necrosis Factor-Alpha Induces Neuroinflammation and Sickness but Not Depressive-Like Behavior in Mice. BioMed research international 2015 (PMID 26290874) | Effects of metformin on inflammation and short-term memory in streptozotocin-induced diabetic mice. Brain research 2016 (PMID 27174003) | Injury Leads to the Appearance of Cells with Characteristics of Both Microglia and Astrocytes in Mouse and Human Brain. Cerebral cortex (New York, N.Y. : 1991) 2017 (PMID 28398520) | Detecting Activated Cell Populations Using Single-Cell RNA-Seq. Neuron 2017 (PMID 29024657)
Tissue: Brain
Condition: normal

Marker genes, continued:
- Lipo1: experiment (PMID 33028409)
- Lpcat2: experiment (PMID 33028409); single-cell sequencing (PMID 29024657, 29545511)
- Lpcat3: experiment (PMID 23832717)
- Lpl: experiment (PMID 33627474, 33675684, 34103079, 34551293)
- Lpxn (leupaxin): experiment (PMID 33028409)
- Lrch1: experiment (PMID 33028409)
- Lrmda: reported as 1700112E06Rik; single-cell sequencing (PMID 29545511)
- Lrp8: experiment (PMID 23832717)
- Lrrfip1: experiment (PMID 33028409)
- Lsm5: experiment (PMID 33028409)
- Lsp1: experiment (PMID 33028409)
- Ltc4s: experiment (PMID 33028409); single-cell sequencing (PMID 29024657)
- Ltf: experiment (PMID 33028409)
- Ly6c1: review (PMID 31373067)
- Ly86: experiment (PMID 32490811, 33028409); single-cell sequencing (PMID 29024657, 29545511)
- Lyn: experiment (PMID 33028409); single-cell sequencing (PMID 29545511)
- Lyz2: experiment (PMID 33028409)
- Mac2: experiment (PMID 32892753)
- MAC2: experiment (PMID 34819667)
- Mafb: single-cell sequencing (PMID 29024657)
- Man1c1: experiment (PMID 33028409)
- Man2a1: experiment (PMID 33028409)
- Man2b1: experiment (PMID 33028409)
- Man2b2: experiment (PMID 33028409)
- Manba: experiment (PMID 33028409)
- Mapk14: experiment (PMID 33028409)
- Mapkapk2: experiment (PMID 33028409)
- Mbnl1: experiment (PMID 33028409)
- Mcoln3: experiment (PMID 23832717)
- Mef2c: experiment (PMID 33028409)
- Mertk: single-cell sequencing (PMID 29545511)
- Mgat1: experiment (PMID 33028409)
- Mgat2: experiment (PMID 33028409)
- Mgmt: experiment (PMID 33028409)
- Mif: experiment (PMID 30471926)
- Mki67: reported as Ki67; experiment (PMID 34551293)
- Mknk1: experiment (PMID 33028409)
- Mob1a: experiment (PMID 33028409)
- Morc3: experiment (PMID 33028409)
- Mov10: experiment (PMID 33028409)
- Mpeg1: experiment (PMID 33028409); single-cell sequencing (PMID 29024657)
- Mpo: experiment (PMID 33028409)
- Mpp1: experiment (PMID 33028409)
- Mrc1: reported as CD206; experiment (PMID 33028409, 34942400); review (PMID 31373067)
- Mrc2: experiment (PMID 31325960)
- Mroh1: experiment (PMID 33028409)
- Msn: experiment (PMID 33028409)
- Mthfr: experiment (PMID 33028409)
- Mthfsl: experiment (PMID 33028409)
- Mtmr6: experiment (PMID 33028409)
- Mtr: experiment (PMID 33028409)
- Mvp: experiment (PMID 33028409)
- Myh9: experiment (PMID 33028409)
- Myo1c: experiment (PMID 33028409)
- Myo1e: experiment (PMID 33028409)
- Myo1f: experiment (PMID 33028409); single-cell sequencing (PMID 29545511)
- Myo1g: experiment (PMID 33028409)
- Myof: experiment (PMID 33028409)
- Naaa: experiment (PMID 33028409)
- Naga: experiment (PMID 33028409)
- Nagk: experiment (PMID 33028409)
- Naglu: experiment (PMID 33028409)
- Naip2: experiment (PMID 33028409)
- Nat2: experiment (PMID 33028409)
- Ncf1: experiment (PMID 33028409); single-cell sequencing (PMID 29024657)
- Ncf2: experiment (PMID 33028409)
- Ncf4: experiment (PMID 33028409)
- Nckap1l: experiment (PMID 33028409); single-cell sequencing (PMID 29545511)
- Necap2: experiment (PMID 33028409)
- Nek6: experiment (PMID 33028409)
- Nek7: experiment (PMID 33028409)
- Neu1: experiment (PMID 33028409)
- Nfatc1: experiment (PMID 33028409)
- Nfatc2: experiment (PMID 33028409)
- Nfkb1: experiment (PMID 33028409)
- Nfkb2: experiment (PMID 33028409)
- Nfkbiz: experiment (PMID 33675684)
- Nfxl1: experiment (PMID 33028409)
- Ngp: experiment (PMID 33028409)
- Nhlrc3: experiment (PMID 33028409)
- Niban1: reported as Fam129a; experiment (PMID 33028409)
- Nme4: experiment (PMID 33028409)
- Nmi: experiment (PMID 33028409)
- Npc2: experiment (PMID 33028409)
- Npl: experiment (PMID 33028409)
- Nt5dc1: experiment (PMID 33028409)
- Nt5e (5' nucleotidase, ecto): experiment (PMID 33028409)
- Oard1: experiment (PMID 33028409)
- Oas1a: experiment (PMID 33028409)
- Olfml3: experiment (PMID 32221280)
- Ophn1: experiment (PMID 33028409)
- Osbpl11: experiment (PMID 33028409)
- Osbpl9 (oxysterol binding protein-like 9): experiment (PMID 33028409)
- Otulinl: reported as Fam105a; experiment (PMID 33028409)
- P2rx4: experiment (PMID 33028409)
- P2rx7: experiment (PMID 33028409)
- P2ry12: experiment (PMID 31772018, 32221280, 34311763); review (PMID 31846124)
- P2ry13: experiment (PMID 31772018)
- P2ry14: experiment (PMID 33766097)
- Pacsin2: experiment (PMID 33028409)
- Pald1: experiment (PMID 33028409)
- Paox: experiment (PMID 33028409)
- Parp14: experiment (PMID 33028409)
- Parp3: experiment (PMID 33028409)
- Parp9: experiment (PMID 33028409)
- Parvg: experiment (PMID 33028409)
- Pctp: experiment (PMID 33028409)
- Pde3b: experiment (PMID 33028409)
- Pepd (peptidase D): experiment (PMID 33028409)
- Pfkfb3: experiment (PMID 33028409)
- Pfn1: experiment (PMID 33028409)
- Pgcka1 (PDCD10 and GCKIII kinases associated 1): single-cell sequencing (PMID 29545511)
- Pggt1b: experiment (PMID 33028409)
- Phka2 (phosphorylase kinase alpha 2): experiment (PMID 33028409)
- Phyhd1: experiment (PMID 33028409)
- Pik3ap1 (phosphoinositide-3-kinase adaptor protein 1): experiment (PMID 33028409); single-cell sequencing (PMID 29545511)
- Pik3c2a: experiment (PMID 33028409)
- Pik3cd: experiment (PMID 33028409)
- Pik3cg: experiment (PMID 33028409)
- Pik3r6: experiment (PMID 33028409)
- Pip4k2a: experiment (PMID 33028409)
- Pkn1: experiment (PMID 33028409)
- Pla2g15: experiment (PMID 33028409)
- Pla2g4a: experiment (PMID 33028409)
- Plcg2: experiment (PMID 33028409)
- Plcl2: experiment (PMID 33028409)
- Pld3: experiment (PMID 33028409)
- Pld4: experiment (PMID 33028409); single-cell sequencing (PMID 29024657)
- Plek: experiment (PMID 33028409)
- Plekho2: experiment (PMID 33028409)
- Plin2: experiment (PMID 33028409)
- Plod1: experiment (PMID 33028409)
- Plod3: experiment (PMID 33028409)
- Plpp2: experiment (PMID 23832717)
- Plscr3: experiment (PMID 33028409)
- Plxdc2: experiment (PMID 33028409)
- Plxna4: experiment (PMID 31325960)
- Pmm2: experiment (PMID 33028409)
- Pnp: experiment (PMID 33028409)
- Pnpla7: experiment (PMID 33028409)
- Pnpo: experiment (PMID 33028409)
- Pon3: experiment (PMID 33028409)
- Ppt1: experiment (PMID 33028409)
- Ppt2: experiment (PMID 33028409)
- Prcp: experiment (PMID 33028409)
- Prkcd: experiment (PMID 33028409)
- Prorsd1 (prolyl-tRNA synthetase domain containing 1): experiment (PMID 33028409)
- Pros1: experiment (PMID 31325960); single-cell sequencing (PMID 29545511)
- Prps1l1: experiment (PMID 33028409)
- Prps2: experiment (PMID 33028409)
- Psmb10 (proteasome (prosome, macropain) subunit, beta type 10): experiment (PMID 33028409)
- Psmb8 (proteasome (prosome, macropain) subunit, beta type 8 (large multifunctional peptidase 7)): experiment (PMID 33028409)
- Psmb9: experiment (PMID 33028409)
- Psme2: experiment (PMID 33028409)
- Ptbp3: experiment (PMID 33028409)
- Ptgds: experiment (PMID 33028409)
- Ptgr1: experiment (PMID 33028409)
- Ptgs1: experiment (PMID 33028409); single-cell sequencing (PMID 29024657)
- Ptk2b (PTK2 protein tyrosine kinase 2 beta): experiment (PMID 33028409)
- Ptpn18: experiment (PMID 33028409)
- Ptpn6: experiment (PMID 33028409)
- Ptprc: experiment (PMID 33031383); review (PMID 31373067, 33264626, 35222368)
- Ptprj: experiment (PMID 33028409)
- Ptprm: experiment (PMID 31325960)
- Pts: experiment (PMID 33028409)
- Pus10: experiment (PMID 33028409)
- Pycard: experiment (PMID 33028409)
- Pygl: experiment (PMID 33028409)
- Pyroxd2: experiment (PMID 33028409)
- R3hdm1: review (PMID 33831349)
- Rab11fip5: experiment (PMID 33028409)
- Rab27a: experiment (PMID 33028409)
- Rab32 (RAB32, member RAS oncogene family): experiment (PMID 33028409)
- Rab35: experiment (PMID 33028409)
- Rab3d: experiment (PMID 33028409)
- Rab3il1: experiment (PMID 33028409)
- Rab43: experiment (PMID 33028409)
- Rab8b: experiment (PMID 33028409)
- Rabep2: experiment (PMID 33028409)
- Rac2: experiment (PMID 33028409)
- Rap1b: experiment (PMID 33028409)
- Rap2c: experiment (PMID 33028409)
- Rasa4: experiment (PMID 33028409)
- Rasal3: experiment (PMID 33028409)
- Rasgrp3 (RAS, guanyl releasing protein 3): single-cell sequencing (PMID 29545511)
- Rassf4: experiment (PMID 33028409)
- Rbm34: experiment (PMID 33028409)
- Rbm47: experiment (PMID 33028409)
- Rcsd1: experiment (PMID 33028409)
- Rel: experiment (PMID 33028409)
- Renbp: experiment (PMID 33028409)
- Rftn1: experiment (PMID 33028409)
- Rgs10: experiment (PMID 33028409)
- Rgs19: experiment (PMID 33028409)
- Rhog: experiment (PMID 33028409)
- Rigi: experiment (PMID 33028409)
- Ripk1: experiment (PMID 33028409)
- Ripk3: experiment (PMID 33028409)
- Rnase4 (ribonuclease, RNase A family 4): single-cell sequencing (PMID 29024657)
- Rnasel: experiment (PMID 33028409)
- Rnaset2b: reported as Rnaset2; experiment (PMID 33028409)
- Rnf213: experiment (PMID 33028409)
- Rnpep: experiment (PMID 33028409)
- Rp2: experiment (PMID 33028409)
- Rpl37 (ribosomal protein L37): experiment (PMID 33028409)
- Rps6ka1: experiment (PMID 33028409)
- Rps6ka4: experiment (PMID 33028409)
- Rraga: experiment (PMID 33028409)
- Rreb1: single-cell sequencing (PMID 29545511)
- Rufy1: experiment (PMID 33028409)
- Runx1: single-cell sequencing (PMID 29545511)
- S100a11: experiment (PMID 33028409)
- S100a8: experiment (PMID 33028409)
- S100a9: experiment (PMID 33028409)
- Sall1: experiment (PMID 33028409, 33766097, 34459315, 34551293, 35025109, 35061297, 35392936)
- Samhd1: experiment (PMID 33028409)
- Sash3: experiment (PMID 33028409)
- Scamp2: experiment (PMID 33028409)
- Scly: experiment (PMID 33028409)
- Scpep1: experiment (PMID 33028409)
- Sdk1: experiment (PMID 31325960)
- Selplg: experiment (PMID 34103079); single-cell sequencing (PMID 29024657)
- Sema4g: experiment (PMID 31325960)
- Serinc3: single-cell sequencing (PMID 29545511)
- Serpina3n (serine (or cysteine) peptidase inhibitor, clade A, member 3N): experiment (PMID 33028409)
- Serpinb1b: experiment (PMID 33028409)
- Serpinb6a: reported as Serpinb6; experiment (PMID 33028409)
- Serpinb6b: experiment (PMID 33028409)
- Serpinb8: experiment (PMID 33028409)
- Serpine2: experiment (PMID 30471926)
- Sfxn2: experiment (PMID 33028409)
- Sgce: experiment (PMID 31325960)
- Sgpl1: experiment (PMID 33028409)
- Sgsh: experiment (PMID 33028409)
- Sh3bp1: experiment (PMID 33028409)
- Sh3kbp1: experiment (PMID 33028409)
- Shc1: experiment (PMID 33028409)
- Siae: experiment (PMID 33028409)
- Siglech: experiment (PMID 34764281)
- Sipa1: experiment (PMID 33028409)
- Sirpa: experiment (PMID 33028409); single-cell sequencing (PMID 29545511)
- Skap2 (src family associated phosphoprotein 2): experiment (PMID 33028409); single-cell sequencing (PMID 29545511)
- Slc12a2: experiment (PMID 31325960)
- Slc12a7: experiment (PMID 33028409)
- Slc15a4: experiment (PMID 33028409)
- Slc25a24: experiment (PMID 33028409)
- Slc25a45: experiment (PMID 33028409)
- Slc29a3: experiment (PMID 33028409)
- Slc2a5: experiment (PMID 30679343, 30764877)
- Slc30a5: experiment (PMID 23832717)
- Slc35a3: experiment (PMID 33028409)
- Slc46a1: experiment (PMID 31325960)
- Slc75a1: experiment (PMID 23832717)
- Slc7a8: experiment (PMID 33028409)
- Slc9a9: experiment (PMID 33028409)
- Slco2b1: experiment (PMID 31325960); single-cell sequencing (PMID 29024657, 29545511)
- Slco4a1: experiment (PMID 23832717)
- Slk: experiment (PMID 33028409)
- Slmap: experiment (PMID 33028409)
- Smarcd2: experiment (PMID 33028409)
- Smo: experiment (PMID 31325960)
- Snx17: experiment (PMID 33028409)
- Snx2 (sorting nexin 2): experiment (PMID 33028409)
- Snx29: experiment (PMID 33028409)
- Snx5: experiment (PMID 33028409)
- Snx8: experiment (PMID 33028409)
- Snx9: experiment (PMID 33028409)
- Sord (sorbitol dehydrogenase): experiment (PMID 33028409)
- Sparc: experiment (PMID 31061494)
- Spcs3 (signal peptidase complex subunit 3 homolog (S. cerevisiae)): experiment (PMID 33028409)
- Spg11: experiment (PMID 33028409)
- Spg21: experiment (PMID 33028409)
- Spi1: experiment (PMID 33028409)
- Sqor: reported as Sqrdl; experiment (PMID 33028409)
- Srsf6: experiment (PMID 33028409)
- St3gal6: experiment (PMID 33028409)
- Stab1: experiment (PMID 23832717, 33028409)
- Stard3: experiment (PMID 33028409)
- Stat1: experiment (PMID 33028409, 33675684)
- Stat2: experiment (PMID 33028409)
- Stat5b: experiment (PMID 33028409)
- Stat6: experiment (PMID 33028409)
- Stfa1: experiment (PMID 33028409)
- Stfa2l1: experiment (PMID 33028409)
- Stfa3: experiment (PMID 33028409)
- Sting1: reported as Tmem173; experiment (PMID 33028409)
- Stk10: experiment (PMID 33028409)
- Stk11ip: experiment (PMID 33028409)
- Stk3: experiment (PMID 33028409)
- Sts: experiment (PMID 33028409)
- Stxbp2: experiment (PMID 33028409)
- Stxbp5: experiment (PMID 33028409)
- Sult1a1: experiment (PMID 33028409)
- Sumo3 (small ubiquitin-like modifier 3): experiment (PMID 33028409)
- Syk (spleen tyrosine kinase): experiment (PMID 33028409)
- Taok3: experiment (PMID 33028409)
- Tap1: experiment (PMID 33028409)
- Tap2: experiment (PMID 33028409)
- Tapbp: experiment (PMID 33028409)
- Tbc1d13: experiment (PMID 33028409)
- Tbc1d22a (TBC1 domain family, member 22a): experiment (PMID 33028409)
- Tbxas1: experiment (PMID 33028409); single-cell sequencing (PMID 29545511)
- Tcirg1: experiment (PMID 33028409)
- Tfe3: experiment (PMID 33028409)
- Tgfbr1: experiment (PMID 30886411, 31420975, 33028409); single-cell sequencing (PMID 29024657, 29545511)
- Tgfbr2: single-cell sequencing (PMID 29545511)
- Tgfbrap1: experiment (PMID 33028409)
- Tgm2: experiment (PMID 33028409)
- Themis2 (thymocyte selection associated family member 2): experiment (PMID 33028409)
- Tifa: experiment (PMID 33028409)
- Tk1: experiment (PMID 33028409)
- Tln1: experiment (PMID 33028409)
- Tlr13 (toll-like receptor 13): experiment (PMID 33028409)
- Tlr2: experiment (PMID 33028409)
- Tlr3: experiment (PMID 33028409)
- Tlr7: experiment (PMID 33028409)
- Tlr9: experiment (PMID 33028409)
- Tmem119: experiment (PMID 30606613, 31772018, 32221280, 33031383, 34311763)
- Tmem63a: experiment (PMID 33028409)
- Tmsb4x: experiment (PMID 33028409)
- Tnf: experiment (PMID 33675684)
- Tnfaip8l2: experiment (PMID 33028409)
- Tor3a: experiment (PMID 33028409)
- Tor4a: experiment (PMID 33028409)
- Tpd52: experiment (PMID 33028409)
- Tpm3: experiment (PMID 33028409)
- Tpp1: experiment (PMID 33028409)
- Tpst2: experiment (PMID 33028409)
- Tradd: experiment (PMID 33028409)
- Traf3ip3: experiment (PMID 33028409)
- Trem2: experiment (PMID 32221280)
- Trex1: experiment (PMID 33028409)
- Trim14: experiment (PMID 33028409)
- Trim21: experiment (PMID 33028409)
- Trim65: experiment (PMID 33028409)
- Trmt2a: experiment (PMID 33028409)
- Trpv2: experiment (PMID 33028409)
- Tspan14: experiment (PMID 33028409)
- Ttc39b: experiment (PMID 33028409)
- Tubb6: experiment (PMID 33028409)
- Twf2: experiment (PMID 33028409)
- Tyrobp: experiment (PMID 32490811); single-cell sequencing (PMID 29024657)
- Uap1l1: experiment (PMID 33028409)
- Uba7: experiment (PMID 33028409)
- Ugt1a7c: experiment (PMID 33028409)
- Unc93b1: experiment (PMID 33028409); single-cell sequencing (PMID 29024657)
- Usp25: experiment (PMID 33028409)
- Vamp8: experiment (PMID 33028409)
- Vasp: experiment (PMID 33028409)
- Vav1: experiment (PMID 33028409); single-cell sequencing (PMID 29545511)
- Vps13c: experiment (PMID 33028409)
- Vps26a: experiment (PMID 33028409)
- Vrk2: experiment (PMID 33028409)
- Vsir: reported as 4632428N05Rik; single-cell sequencing (PMID 29024657)
- Vwa5a: experiment (PMID 33028409)
- Was: experiment (PMID 33028409)
- Wasf2: experiment (PMID 33028409)
- Wdfy2: experiment (PMID 33028409)
- Wdfy4: experiment (PMID 33028409)
- Wdr55 (WD repeat domain 55): experiment (PMID 33028409)
- Wwp2 (WW domain containing E3 ubiquitin protein ligase 2): experiment (PMID 33028409)
- Zbp1 (Z-DNA binding protein 1): experiment (PMID 33675684)
- Zbtb8os: experiment (PMID 33028409)
- Zc3h6: experiment (PMID 33028409)
- Zc3hav1: experiment (PMID 33028409)
- Zfhx3: experiment (PMID 33028409)
- Zfp710: single-cell sequencing (PMID 29545511)
- Zfyve26: experiment (PMID 33028409)
